Compounds and their targets, DrugCentral
Organism: Homo sapiens

drotaverine: PDE4B (enzyme); CACNA1C (ion channel)
tofisopam: PDE4D (pIC50 6.05; enzyme)
avanafil: PDE5A (inhibitor; mechanism of action; pIC50 8.284; enzyme); PDE6C (pIC50 6.201; enzyme)
mirodenafil: PDE5A (inhibitor; mechanism of action; pIC50 9.469; enzyme)
sulmazole: PDE5A (pIC50 4.68; enzyme); PDE3B (pIC50 4.3; enzyme); PDE3A (pIC50 4.3; enzyme)
riociguat: PDE7B (pIC50 5.538; enzyme); GUCY1B3 (positive allosteric modulator; mechanism of action; pMEC 7.523; enzyme)
olaratumab: PDGFRA (antibody binding; mechanism of action; pKd 10.4; kinase)
becaplermin: PDGFRB (agonist; mechanism of action; kinase); PDGFRA (agonist; mechanism of action; kinase)
sucralfate: PGA5 (inhibitor; mechanism of action; enzyme)
dienogest: PGR (agonist; mechanism of action; nuclear hormone receptor)
norelgestromin: PGR (agonist; mechanism of action; nuclear hormone receptor)
norethynodrel: PGR (agonist; mechanism of action; nuclear hormone receptor)
quingestanol acetate: PGR (agonist; mechanism of action; nuclear hormone receptor)
desogestrel: PGR (agonist; mechanism of action; nuclear hormone receptor); SHBG (pKd 6.6; secreted)
norgestimate: PGR (agonist; mechanism of action; nuclear hormone receptor); TRPC3 (blocker; pKi 5.52; ion channel); TRPC6 (blocker; pIC50 5.28; ion channel)
dydrogesterone: PGR (agonist; mechanism of action; pKi 6.9; nuclear hormone receptor); NR2E1 (pKd 4.561; nuclear hormone receptor)
ulipristal: PGR (antagonist; mechanism of action; pIC50 9.7; nuclear hormone receptor)
darolutamide: PGR (antagonist; nuclear hormone receptor); AR (inhibitor; mechanism of action; pIC50 7.187; nuclear hormone receptor)
gestodene: PGR (nuclear hormone receptor); CYP3A5 (enzyme)
promegestone: PGR (pKd 9.4; nuclear hormone receptor)
dibrompropamidine: PLAU (pKi 5.8; enzyme); F2 (pKi 6.02; enzyme); ST14 (pKi 6.27; enzyme)
reteplase: PLG (activator; mechanism of action; enzyme)
tenecteplase: PLG (activator; mechanism of action; enzyme)
urokinase: PLG (activator; mechanism of action; enzyme)
alteplase: PLG (activator; mechanism of action; enzyme)
aminocaproic acid: PLG (inhibitor; mechanism of action; pIC50 4.4; enzyme); PLAT (inhibitor; mechanism of action; enzyme)
aprotinin: PLG (inhibitor; mechanism of action; pIC50 6.8; enzyme); KLKB1 (inhibitor; mechanism of action; enzyme)
tranexamic acid: PLG (inhibitor; mechanism of action; pKd 5.96; enzyme)
cetilistat: PNLIP (inhibitor; mechanism of action; pIC50 8.225; enzyme)
forodesine: PNP (inhibitor; mechanism of action; pKi 10.143; enzyme)
acyclovir: PNP (pKi 4.04; enzyme)
adefovir dipivoxil: POLG (enzyme)
ciprofibrate: PPARA (agonist; mechanism of action; pEC50 6.05; nuclear hormone receptor)
saroglitazar: PPARA (agonist; mechanism of action; pEC50 9.187; nuclear hormone receptor); PPARG (agonist; mechanism of action; pEC50 8.523; nuclear hormone receptor)
clofibrate: PPARA (agonist; mechanism of action; pIC50 4.25; nuclear hormone receptor)
choline fenofibrate: PPARA (agonist; mechanism of action; pKi 4.46; nuclear hormone receptor); FABP2 (pKi 6; cytosolic other); SLC22A12 (pIC50 4.96; transporter)
lobeglitazone: PPARA (agonist; pEC50 7.699; nuclear hormone receptor); PPARG (agonist; mechanism of action; pEC50 7.745; nuclear hormone receptor)
docosanoic acid: PPARA (pIC50 4.52; nuclear hormone receptor); PPARG (pIC50 4.52; nuclear hormone receptor); PPARD (pIC50 4.52; nuclear hormone receptor)
pemafibrate: PPARG (agonist; pEC50 5.959; nuclear hormone receptor); PPARD (agonist; pEC50 5.801; nuclear hormone receptor); PPARA (agonist; mechanism of action; pEC50 9; nuclear hormone receptor)
voclosporin: PPIA (inhibitor; pKd 7.82; enzyme)
